# Ependymoblastoma

Organism: Homo sapiens
Source: Enrichr library Rare Diseases AutoRIF Gene Lists
Set type: genes associated with a disease
Resource: https://amp.pharm.mssm.edu/geneshot/

Genes (108):
- ADAM10 (ADAM metallopeptidase domain 10)
- ALK (ALK receptor tyrosine kinase)
- APP (amyloid beta precursor protein)
- ARC (activity regulated cytoskeleton associated protein)
- ATG5 (autophagy related 5)
- ATM (ATM serine/threonine kinase)
- ATOH1 (atonal bHLH transcription factor 1)
- ATRX (ATRX chromatin remodeler)
- AURKA (aurora kinase A)
- BACE1 (beta-secretase 1)
- BAD (BCL2 associated agonist of cell death)
- BAX (BCL2 associated X, apoptosis regulator)
- BCL2 (BCL2 apoptosis regulator)
- BCL2L1 (BCL2 like 1)
- BDNF (brain derived neurotrophic factor)
- BID (BH3 interacting domain death agonist)
- BIRC5 (baculoviral IAP repeat containing 5)
- BMI1 (BMI1 proto-oncogene, polycomb ring finger)
- C2 (complement C2)
- C6 (complement C6)
- CA2 (carbonic anhydrase 2)
- CASP3 (caspase 3)
- CASP7 (caspase 7)
- CASP8 (caspase 8)
- CCK (cholecystokinin)
- CCNB1 (cyclin B1)
- CCND1 (cyclin D1)
- CD34 (CD34 molecule)
- CD4 (CD4 molecule)
- CD44 (CD44 molecule (IN blood group))
- CD99 (CD99 molecule (Xg blood group))
- CDK1 (cyclin dependent kinase 1)
- CDK2 (cyclin dependent kinase 2)
- CDK4 (cyclin dependent kinase 4)
- CDK6 (cyclin dependent kinase 6)
- CDKN1A (cyclin dependent kinase inhibitor 1A)
- CDKN1B (cyclin dependent kinase inhibitor 1B)
- CTNNB1 (catenin beta 1)
- CXCR4 (C-X-C motif chemokine receptor 4)
- DDIT3 (DNA damage inducible transcript 3)
- DICER1 (dicer 1, ribonuclease III)
- DROSHA (drosha ribonuclease III)
- E2F1 (E2F transcription factor 1)
- EFS (embryonal Fyn-associated substrate)
- EGF (epidermal growth factor)
- EGFR (epidermal growth factor receptor)
- ERBB2 (erb-b2 receptor tyrosine kinase 2)
- EWSR1 (EWS RNA binding protein 1)
- FAS (Fas cell surface death receptor)
- FLI1 (Fli-1 proto-oncogene, ETS transcription factor)
- GDNF (glial cell derived neurotrophic factor)
- GFAP (glial fibrillary acidic protein)
- GLI1 (GLI family zinc finger 1)
- GLI2 (GLI family zinc finger 2)
- GSK3B (glycogen synthase kinase 3 beta)
- HEBP1 (heme binding protein 1)
- HIF1A (hypoxia inducible factor 1 subunit alpha)
- HMOX1 (heme oxygenase 1)
- HPR (haptoglobin-related protein)
- IGF1R (insulin like growth factor 1 receptor)
- KIT (KIT proto-oncogene, receptor tyrosine kinase)
- KY (kyphoscoliosis peptidase)
- LIN28B (lin-28 RNA binding posttranscriptional regulator B)
- MAP2 (microtubule associated protein 2)
- MDM2 (MDM2 proto-oncogene)
- MKI67 (marker of proliferation Ki-67)
- MTOR (mechanistic target of rapamycin kinase)
- MYC (MYC proto-oncogene, bHLH transcription factor)
- MYCN (MYCN proto-oncogene, bHLH transcription factor)
- NES (nestin)
- NFE2L2 (NFE2 like bZIP transcription factor 2)
- NGF (nerve growth factor)
- NODAL (nodal growth differentiation factor)
- NOTCH1 (notch receptor 1)
- NPS (neuropeptide S)
- OTX2 (orthodenticle homeobox 2)
- PARP1 (poly(ADP-ribose) polymerase 1)
- PCNA (proliferating cell nuclear antigen)
- PHOX2B (paired like homeobox 2B)
- PI3 (peptidase inhibitor 3)
- PINK1 (PTEN induced kinase 1)
- PRKN (parkin RBR E3 ubiquitin protein ligase)
- PROM1 (prominin 1)
- PSEN1 (presenilin 1)
- PTCH1 (patched 1)
- PTEN (phosphatase and tensin homolog)
- PTGS2 (prostaglandin-endoperoxide synthase 2)
- RAC1 (Rac family small GTPase 1)
- REN (renin)
- RET (ret proto-oncogene)
- RHO (rhodopsin)
- RHOA (ras homolog family member A)
- SCT (secretin)
- SHH (sonic hedgehog signaling molecule)
- SIRT1 (sirtuin 1)
- SMARCB1 (SWI/SNF related BAF chromatin remodeling complex subunit B1)
- SMO (smoothened, frizzled class receptor)
- SOD1 (superoxide dismutase 1)
- SOX2 (SRY-box transcription factor 2)
- SRC (SRC proto-oncogene, non-receptor tyrosine kinase)
- STAT3 (signal transducer and activator of transcription 3)
- SUFU (SUFU negative regulator of hedgehog signaling)
- TERT (telomerase reverse transcriptase)
- TG (thyroglobulin)
- TNF (tumor necrosis factor)
- TP53 (tumor protein p53)
- TPM3 (tropomyosin 3)
- VEGFA (vascular endothelial growth factor A)
